Organism: Homo sapiens
Source: Harmonizome dataset Rummagene Transcription Factor Associations 2026
Set type: transcription factor
Association: gene-transcription factor associations from automated text-mining of biomedical literature
Measurement: association by text-mining

Genes (910):
ABCA7, ABCB9, ABHD12B, ACP2, ACTR1B, ACTR5, ACYP1, ADAM10, ADAM17, ADCK5, ADCY8, AGAP5, AGFG2, AIG1, AKTIP, ALDH6A1, ALG12, ALMS1, AMFR, ANKRD16, ANKRD23, ANKRD36, ANKRD42, ANKRD44, ANKS1B,
ANO6, ANXA5, AP1M1, AP3S2, AP4M1, AP5B1, APC2, APH1B, APOBR, APOC2, APP, AREL1, ARFGEF3, ARHGAP1, ARHGAP30, ARHGAP44, ARID5B, ARL3, ARMH1, ARRDC2, AS3MT, ASH2L, ASPHD1, ASXL3, ATAD3A,
ATG13, ATG14, ATG16L1, ATP10B, ATP10D, ATP5F1B, ATP6V0A2, ATXN2L, AXIN1, B9D1, BAG4, BBIP1, BBX, BCL11B, BCL7C, BCL9L, BCLAF1, BDNF, BECN1, BIN1, BIN3, BLNK, BMP1, BMPR2, BOLA2,
BRCA1, BRI3BP, BRPF3, BTBD1, C19orf25, C1QTNF4, C6orf89, CA11, CA8, CABCOCO1, CACNA1B, CACNA1C, CACNA1I, CACNB2, CALN1, CAMK2D, CAMLG, CARF, CASP2, CASS4, CATSPER2, CC2D2A, CCAR2, CCDC134, CCDC158,
CCDC24, CCDC43, CCDC6, CCDC62, CCDC92, CCNK, CD14, CD2AP, CD2BP2, CD33, CD38, CD47, CD55, CDC123, CDC27, CDIPT, CDK10, CDK2AP1, CEBPZ, CEBPZOS, CELF1, CFAP74, CHGA, CHMP1A, CHRNE,
CHST12, CIAO1, CIAO2A, CIRBP, CKAP5, CLASP2, CLCN3, CLEC11A, CLEC19A, CLN3, CLP1, CLU, CNIH2, CNKSR1, CNNM4, CNOT1, CNOT12, CNOT7, CNTN4, CNTNAP1, COA8, COL20A1, COPA, COPE, CORO1A,
CPLX1, CPSF7, CR1, CRCP, CRELD2, CRLS1, CRTC1, CSMD1, CSRNP3, CSTPP1, CTF1, CTNNA2, CTNND1, CTSH, CUL3, CUL9, CYP27C1, CYP2D6, CYP7B1, CYTH1, DAGLA, DCC, DCLK3, DDHD2, DEDD,
DEF8, DEMA1, DENR, DESI1, DGKQ, DHX37, DLEU7, DLG2, DLGAP5, DMTN, DNAH10, DNAJA4, DNAJC18, DNPH1, DOC2A, DOCK2, DPYD, DRC4, DYRK1A, DYRK3, EFEMP2, EFNA5, EGFR, EIF1, EIF2AK4,
EIF2B2, EIF3C, EIF3D, EIF3G, ELK4, ELL, ELOVL7, ELP3, EMC8, ENTPD5, EP400, EPDR1, EPHX1, EPHX2, EPM2AIP1, EPN2, EPOR, ERBB2, ERBB4, ERCC8, ERGIC1, ERV3-1, ESR1, EXD3, EXOC4,
EXOC7, EZH1, FADS2, FAM114A2, FAM117B, FAM151B, FAM47E, FANCA, FBRS, FBXL20, FBXO2, FBXW11, FCER1G, FCF1, FCGR2C, FCHSD1, FERMT2, FES, FGF11, FGF20, FGFR1, FGFRL1, FKBP10, FLRT1, FLVCR2,
FNBP4, FOS, FOXP1, FRMD5, FTCDNL1, FTL, FURIN, FUS, FUT9, FYN, G2E3, G6PC3, GALNS, GALNT10, GATAD2A, GCAT, GCH1, GDF15, GDI2, GFAP, GFPT1, GFPT2, GIGYF2, GIN1, GJD2,
GLB1L2, GLCCI1, GLOD4, GLYATL2, GMEB1, GMPR, GNE, GNG2, GNL3, GOLGA4, GOLGA6L4, GOLGA6L9, GPATCH8, GPBP1, GPM6A, GPNMB, GPR141, GPR65, GPRC5B, GRB2, GRN, GSDMB, GSTK1, GYS1, HAPLN4,
HAT1, HCFC2, HDAC2, HDAC3, HDAC5, HERC1, HIBADH, HIP1R, HIPK2, HR, HS3ST5, HSD17B1, HSPD1, HYCC1, HYKK, IAH1, ICA1L, IFT52, IFT57, IFT80, IGSF10, IGSF3, IGSF9B, IK, IKBIP,
IL34, IL36R, IL7, IMPG2, INAVA, INO80E, INPP5D, INTS12, INTS2, IQANK1, IQCE, IQCK, IRF3, ISYNA1, ITGA2B, ITGA8, ITGB1BP1, ITPK1, ITPKB, ITPRIPL1, JAK3, JAZF1, JPT1, JRK, KANSL3,
KAT5, KAT8, KCNB1, KCNG2, KCNIP3, KCNJ3, KCNK4, KCNQ5, KCTD13, KIAA2013, KIF21B, KIF5A, KLF12, KLHDC9, KLHL21, KLHL26, KLHL7, KMT2E, KMT5A, KMT5C, KNOP1, KNTC1, KPNB1, KRABD5, KTN1,
KXD1, L2HGDH, LAMTOR4, LAT, LCMT2, LCORL, LETM2, LIG1, LILRB2, LIN9, LLGL1, LMAN1, LMAN2L, LMF2, LPXN, LRP4, LRRC14, LRRC24, LRRC25, LRRC37A, LRRC37A2, LRRC43, LRRN3, LSM1, LSM14B,
LSM7, LTBP3, LUZP2, LYSET, LZTR1, MADD, MAEA, MAIP1, MAL, MALSU1, MAP1S, MAP4K4, MAPK1IP1L, MAPK3, MAPRE2, MAST3, MAU2, MBD3, MBLAC2, MBOAT7, MCCC1, MCHR1, MDK, MED10, MED12L,
MED13, MED19, METAP2, MEX3C, MFAP3, MFAP3L, MGAT1, MICALL2, MICU3, MIEF2, MINDY2, MIPOL1, MLH1, MLX, MLXIP, MOB3B, MOBP, MOV10L1, MPHOSPH9, MPP2, MRE11, MROH1, MRPL11, MRPS23, MRPS5,
MRPS7, MS4A4E, MSL1, MTCH2, MTHFS, MTRF1L, MTRFR, MVB12A, MVD, MYBBP1A, MYO15A, MYO1C, MYRF, MYT1L, NAGA, NAV1, NBEAL1, NCAPD3, NCK2, NDFIP2, NDRG4, NDUFA13, NDUFA2, NDUFA6, NDUFAF7,
NDUFB3, NDUFS2, NDUFS3, NEGR1, NEK4, NELFA, NENF, NFATC2IP, NGEF, NHSL1, NIN, NKAIN4, NMD3, NME8, NMI, NMT2, NOL12, NOL9, NOSIP, NPM3, NR1H2, NSF, NT5C2, NT5DC2, NT5DC3,
NTM, NUP160, NUP42, NYAP2, OARD1, OCEL1, OGFOD2, OSBPL2, OSBPL3, OSBPL7, P2RY12, P2RY14, PACS1, PAIP2, PAM, PARK7, PARP10, PBRM1, PBX1, PBX4, PC, PCCB, PCDH7, PCDHA10, PCDHB5,
PCDHGA6, PCDHGC3, PCGF3, PCGF5, PDCD4, PDE6D, PDE8A, PDIA3, PDLIM2, PEX13, PEX19, PEX7, PGAM5, PGAP3, PGBD5, PGPEP1, PGS1, PHACTR2, PHF21A, PHF5A, PHLDB3, PICALM, PIGT, PIK3R2, PILRA,
PITPNM2, PLAAT3, PLCH2, PLCL1, PLEKHA1, PLEKHA2, PLEKHH3, PLEKHO1, PLPP5, PLPPR2, PLXNA4, PLXNB2, PODXL, POFUT4, POLR2A, POLR2G, PPARGC1A, PPCS, PPIF, PPIL1, PPIP5K2, PPM1E, PPM1M, PPP1R13B, PPP1R15A,
PPP1R16B, PPP2CA, PPP2R3A, PPP3CC, PPP6R2, PRKCZ, PRKD3, PRLR, PRMT1, PRSS3, PSMC3, PSMD6, PTK2B, PTK7, PTMA, PTN, PTOV1, PTPMT1, PTPRF, PTPRJ, PTPRT, PTPRU, PYGL, QPCT, QPRT,
R3HDM2, R3HDM4, RAB11FIP3, RAB21, RAB29, RAB5B, RAB8B, RABEP1, RABEP2, RAD51B, RAE1, RANBP3, RANGRF, RASA1, RASA3, RASGEF1C, RBCK1, RBM26, RBM47, RBMS3, RBX1, RCBTB1, RCC1, RCOR2, RERE,
RETREG3, RFLNA, RFT1, RFTN2, RGS6, RHOH, RIMS1, RIN3, RIPOR3, RITA1, RMDN3, RNASEH2C, RNF38, RNF40, RNFT1, RNPS1, RO60, RORA, RPA1, RPL23, RPL27, RPL8, RPRD2, RPRML, RPS17,
RPS6KL1, RPS9, RTN4RL1, RUNDC1, RUNX3, RUSC2, SAP30L, SAR1B, SAXO4, SBNO1, SCAF1, SCARA3, SCFD1, SCIMP, SCRIB, SEC22B, SENP7, SEPHS2, SERHL2, SERPINF1, SERPINF2, SESN2, SETD6, SETDB2, SEZ6L2,
SF1, SF3B1, SFR1, SGF29, SH2B1, SH3GL2, SH3GL3, SH3RF1, SHARPIN, SHISA7, SHISA8, SHMT2, SIGLEC11, SKI, SKIC8, SLC13A3, SLC24A4, SLC25A17, SLC25A21, SLC25A38, SLC2A4RG, SLC33A2, SLC39A13, SLC45A1, SLC4A10,
SLC4A7, SLC6A16, SLCO4C1, SMG6, SMIM45, SNAP91, SNORC, SNRPD2, SNX19, SOCS4, SORBS3, SORCS3, SORL1, SPARCL1, SPATA2, SPATA2L, SPATA33, SPATS2L, SPCS1, SPG11, SPI1, SPIRE2, SPNS3, SPPL2A, SPTBN2,
SPTSSB, SRA1, SREBF2, SRF, SRPK1, SRPK2, SRR, SRRT, SSBP4, ST3GAL3, STAG3, STAMBP, STARD3, STAT3, STK39, STMN2, STMN3, STRC, STX1B, STX4, SUCNR1, SULT1A1, SULT1A2, SYNPR, SYS1,
SYT12, SYT17, TAOK2, TBC1D30, TBC1D5, TBC1D9B, TBK1, TBKBP1, TBL3, TBX6, TCAP, TCEA2, TDRD7, TECPR2, TEF, THOC7, THSD7A, TIMMDC1, TIPE1, TIPE3, TLR9, TM7SF2, TMA16, TMED2, TMED3,
TMEM120B, TMEM131, TMEM135, TMEM219, TMEM259, TMEM62, TMX1, TNFAIP2, TNFRSF13C, TNFRSF14, TNIP1, TNPO2, TNPO3, TOMM40, TOX, TOX3, TP53, TP53BP1, TPCN1, TPGS1, TPRKB, TPST1, TRABD, TRANK1, TRAPPC1,
TRAPPC14, TRAPPC3, TREM1, TRIM14, TRIM35, TRIM9, TRPM4, TRPM7, TRPT1, TRRAP, TSEN34, TSPAN14, TSR1, TSR3, TTLL1, TUBG2, TUBGCP4, TUBGCP6, TUFM, TXNDC15, TXNL1, TYW5, UBAP1, UBE2B, UBE2R2,
UBR2, UFC1, UFM1, UNC13A, UNC50, USP21, USP6NL, VAMP4, VANGL2, VASP, VAT1, VEGFB, VPS13D, VPS37B, VPS37C, VPS45, VPS51, VPS9D1, WBP1L, WBP2, WBP2NL, WDHD1, WDR12, WDR73, WDR76,
WDR81, WWOX, XPNPEP3, XPO7, XPOT, YIPF2, YJEFN3, YLPM1, YPEL1, YPEL3, YPEL4, YY1, ZBED4, ZBTB4, ZBTB48, ZC2HC1A, ZC3H3, ZCCHC8, ZDHHC5, ZFC3H1, ZFTRAF1, ZFYVE21, ZKSCAN1, ZMAT2, ZNF112,
ZNF117, ZNF138, ZNF180, ZNF202, ZNF232, ZNF234, ZNF235, ZNF273, ZNF276, ZNF281, ZNF285, ZNF34, ZNF385C, ZNF394, ZNF425, ZNF45, ZNF506, ZNF557, ZNF561, ZNF652, ZNF653, ZNF664, ZNF668, ZNF688, ZNF7,
ZNF737, ZNF785, ZNF823, ZNHIT2, ZSCAN2, ZSCAN21, ZSCAN29, ZSWIM6, ZYX, ZZEF1

Gene list: PMC11908325-media-2.xlsx-Table10_MR-Unnamed_6_NR3C2
Study: PMC11908325
